Gene set: Danon disease
Species: Homo sapiens
Database: Enrichr library Rare Diseases GeneRIF ARCHS4 Predictions
Set type: genes associated with a disease
Resource: https://www.ncbi.nlm.nih.gov/gene/about-generif

Genes (200):
ACSL1, ACTR2, ADAM8, ADAR, ALOX5, ANAPC2, ANXA11, AP5B1, APH1A, APOBR, ARAP1, ARHGAP27, ARHGAP30, ARHGAP45, ARHGEF11, ARHGEF18, ARHGEF2, ARRB2, BCL3, CAST, CCR1, CD40, CD80, CH507-9B2.1, CHMP4B,
CHPF2, CHST15, CLCN7, CMTR1, CRTC2, CSF2RB, CSK, CTDSP1, CTSH, CTSS, CTSZ, CYTH1, DENND4B, DNM2, DTX3L, EFHD2, EHBP1L1, EHD1, ELF4, ELL, EML3, FBRS, FGR, FLII, FMNL1,
FURIN, GAA, GAK, GMIP, GNAI2, GNS, GRINA, GRK2, GRN, HCK, HELZ2, HEXB, HLA-A, HLA-B, IFNGR2, IGF2R, IL13RA1, IL4R, IRF5, ISY1-RAB43, ITGAX, KHNYN, KIAA0040, KIAA2013, KLF13,
LAMP1, LAPTM5, LCP1, LGALS9, LILRA3, LILRB2, LILRB3, LITAF, LRP10, LSP1, LYN, MAN2B1, MAPKAPK2, MBD2, MCL1, MGAT1, MINK1, MKNK2, MSN, MVP, MYH9, MYO1G, MYO9B, NADK, NBEAL2,
NCF1, NCF1B, NCF1C, NCF2, NFKB2, NFKBIE, NOD2, NOP9, NUCB1, OGFR, OSCAR, PACS1, PACSIN2, PARP10, PARP12, PIK3AP1, PIK3R5, PILRA, PLEKHM2, PLEKHO2, PNPLA6, PPP1R18, PPP1R9B, PPP6R1, PPTC7,
PRKCD, PRMT2IP, PSAP, PTK2B, PTPN6, RAB35, RAPGEF1, RELB, RIN3, RNF19B, RPS6KA1, RXRA, SBNO2, SDF4, SEC61A1, SECTM1, SEPTIN9, SH3BP1, SIRPA, SLC15A3, SLC38A10, SMAP2, SPI1, SQOR, STAT3,
STAT6, STK40, STXBP2, SUN2, SUSD6, TAP1, TBC1D2B, TCIRG1, TEP1, TFE3, TGFB1, TGOLN2, THEMIS2, TICAM1, TLN1, TLR2, TLR8, TMBIM1, TMEM127, TMEM259, TNFAIP2, TNFRSF14, TNFRSF1A, TNFRSF1B, TNIP1,
TOM1, TPCN1, TRAF1, TRAPPC10, TRAPPC14, TRIM25, TYK2, TYMP, UNC93B1, UPF1, USF2, VASP, WAS, WDR1, WDR81, WDTC1, XAB2, XPO6, XXBAC-BPG246D15.9, ZC3H12A, ZDHHC18, ZDHHC5, ZNF710, ZNF865, ZYX
